# CDK12 (cyclin dependent kinase 12) (part 1 of 2)

Organism: Homo sapiens
Source: TFLink, small- and large-scale evidence

Targets (6155):
A1BG, AAAS, AACS, AAGAB, AAK1, AAMDC, AAR2, AARS2, AARSD1, AASDHPPT, AATF, ABCA4, ABCA7, ABCB10, ABCB9, ABCC10, ABCC12, ABCC4, ABCD3, ABCF1, ABCF2, ABHD10, ABHD12, ABHD13, ABHD14A-ACY1,
ABHD14B, ABHD16A, ABHD18, ABHD2, ABHD5, ABHD6, ABHD8, ABI1, ABLIM1, ABLIM2, ABR, ABRACL, ABRAXAS1, ABTB1, ABTB2, ACAA1, ACAA2, ACACA, ACAD11, ACAD8, ACAD9, ACADM, ACADSB, ACADVL, ACAP2,
ACAP3, ACAT2, ACBD4, ACBD5, ACBD6, ACD, ACER2, ACER3, ACIN1, ACKR2, ACKR3, ACLY, ACOT13, ACOT7, ACOX1, ACOX3, ACP1, ACP2, ACSF3, ACSL3, ACSS1, ACSS2, ACTA2, ACTG1, ACTN1,
ACTR10, ACTR1B, ACTR2, ACTR3, ACTR3B, ACTR3C, ACTR8, ACYP2, ADA2, ADAM10, ADAM15, ADAM17, ADAM28, ADAMTS17, ADAMTSL5, ADAP1, ADAP2, ADAR, ADAT2, ADCK2, ADCK5, ADCY7, ADCY9, ADD1, ADD3,
ADGRA2, ADGRA3, ADGRB2, ADGRB3, ADGRF3, ADGRL1, ADHFE1, ADIPOR2, ADNP, ADPGK, ADPRHL1, ADPRM, ADPRS, ADRM1, ADSS2, AEBP1, AFF1, AFG1L, AFG2A, AFG3L2, AFTPH, AGA, AGBL2, AGFG1, AGFG2,
AGGF1, AGK, AGL, AGO1, AGO2, AGO3, AGPAT2, AGPAT5, AHCTF1, AHCY, AHCYL1, AHCYL2, AHI1, AHNAK, AHSA2P, AIDA, AIF1, AIFM1, AIPL1, AIRIM, AJUBA, AK3, AK4, AK6, AK8,
AK9, AKAP1, AKAP10, AKAP11, AKAP13, AKAP3, AKAP7, AKAP8, AKIRIN1, AKNAD1, AKR1A1, AKR7A2, AKT1S1, AKT2, ALAD, ALAS1, ALDH16A1, ALDH18A1, ALDH1A2, ALDH3A2, ALDH3B2, ALDH4A1, ALDH5A1, ALDH6A1, ALDH9A1,
ALDOA, ALG1, ALG10, ALG10B, ALG11, ALG14, ALG3, ALG5, ALG6, ALG8, ALKBH2, ALKBH3, ALKBH4, ALKBH5, ALKBH6, ALS2, ALYREF, AMACR, AMD1, AMDHD1, AMDHD2, AMIGO3, AMMECR1, AMOTL1, AMPD2,
AMPD3, AMZ2, ANAPC1, ANAPC11, ANAPC15, ANAPC16, ANAPC2, ANAPC4, ANAPC5, ANAPC7, ANG, ANGEL1, ANGEL2, ANGPTL6, ANKEF1, ANKH, ANKIB1, ANKLE2, ANKMY1, ANKRA2, ANKRD11, ANKRD13C, ANKRD13C-DT, ANKRD13D, ANKRD16,
ANKRD18A, ANKRD24, ANKRD26, ANKRD28, ANKRD33B, ANKRD36, ANKRD36B, ANKRD40, ANKRD44, ANKRD46, ANKRD49, ANKRD6, ANKS1A, ANKZF1, ANLN, ANO10, ANP32A, ANP32B, ANP32E, ANTKMT, ANTXR1, ANXA11, ANXA2R, ANXA4, AOAH,
AOPEP, AP1AR, AP1G2, AP2M1, AP3B1, AP3B2, AP3D1, AP3S1, AP4B1, AP4E1, AP5M1, AP5S1, AP5Z1, APBA3, APBB1IP, APBB2, APC, APEX1, APH1A, APH1B, API5, APIP, APLF, APMAP, APOBR,
APOL6, APOLD1, APPBP2, APPL1, APPL2, APTX, AQR, ARAP1, ARAP2, ARB2A, AREL1, ARF3, ARF4, ARF5, ARF6, ARFGAP2, ARFGEF1, ARFIP1, ARGLU1, ARHGAP1, ARHGAP12, ARHGAP15, ARHGAP21, ARHGAP25, ARHGAP26,
ARHGAP30, ARHGAP33, ARHGAP4, ARHGAP40, ARHGAP9, ARHGDIB, ARHGEF1, ARHGEF12, ARHGEF19, ARHGEF2, ARHGEF3, ARHGEF37, ARHGEF39, ARHGEF7, ARID1B, ARID2, ARID3A, ARID4A, ARIH2OS, ARK2N, ARL1, ARL11, ARL13B, ARL14EP, ARL5A,
ARL5C, ARL6IP1, ARL6IP4, ARL6IP5, ARL6IP6, ARL8B, ARMC1, ARMC10, ARMC12, ARMC2, ARMC5, ARMC6, ARMC9, ARMH3, ARMH4, ARPC1A, ARPC1B, ARPC3, ARPC4, ARPC4-TTLL3, ARPC5, ARPC5L, ARPP21, ARRB2, ARRDC2,
ARRDC3, ARSG, ARSK, ARV1, ASB1, ASB13, ASB6, ASB7, ASCC1, ASCC3, ASDURF, ASF1A, ASF1B, ASH1L, ASH2L, ASIC1, ASMTL, ASNS, ASNSD1, ASPHD2, ASPM, ASPSCR1, ASTE1, ASXL1, ASXL2,
ATAD2, ATAD3A, ATAT1, ATF3, ATF4, ATF5, ATF6, ATF7, ATF7-NPFF, ATF7IP, ATF7IP2, ATG10, ATG101, ATG12, ATG14, ATG16L2, ATG2A, ATG3, ATG4C, ATG4D, ATG5, ATG7, ATG9A, ATM, ATMIN,
ATN1, ATP11A, ATP11B, ATP13A2, ATP13A3, ATP13A4, ATP1A1, ATP1B3, ATP2A3, ATP2B1, ATP2B4, ATP2C1, ATP5F1A, ATP5F1B, ATP5F1C, ATP5F1D, ATP5F1E, ATP5IF1, ATP5MC1, ATP5MC3, ATP5ME, ATP5MF, ATP5MF-PTCD1, ATP5MG, ATP5MJ,
ATP5MK, ATP5PD, ATP5PF, ATP5PO, ATP6AP1, ATP6V0A1, ATP6V0C, ATP6V0E1, ATP6V1A, ATP6V1B2, ATP6V1D, ATP6V1E2, ATP6V1F, ATP6V1G2, ATP6V1G2-DDX39B, ATP7B, ATP8A1, ATP8B3, ATPAF1, ATR, ATRAID, ATRIP, ATRN, ATRNL1, ATXN1,
ATXN10, ATXN1L, ATXN2, ATXN2L, ATXN7L3B, AUNIP, AUP1, AURKA, AURKAIP1, AURKB, AUTS2, AVEN, AVL9, AXIN2, B2M, B3GALNT2, B3GALT6, B3GAT1, B3GAT3, B4GALT1, B4GALT3, B4GALT4, B4GALT6, B4GALT7, B4GAT1,
B9D1, BAD, BAG2, BAG3, BAG5, BANF1, BANP, BAP1, BAP18, BARHL1, BATF, BAX, BAZ1A, BAZ2A, BBIP1, BBLN, BBS1, BBS10, BBX, BCAP29, BCAR3, BCAT2, BCCIP, BCDIN3D, BCKDHB,
BCL10, BCL2, BCL2L1, BCL2L12, BCL6B, BCL7B, BCL9L, BCLAF1, BDH1, BDH2, BDP1, BEGAIN, BEND3, BEND6, BET1, BET1L, BHLHE40, BICD1, BICD2, BICRA, BICRAL, BIVM, BKGD, BLOC1S3, BLOC1S6,
BLTP1, BLTP2, BLTP3A, BLZF1, BMAL1, BMERB1, BMF, BMP1, BMP2K, BMP4, BMPR2, BMS1, BNIP1, BOD1L1, BOLA3, BOP1, BORA, BORCS5, BORCS8, BPGM, BPHL, BPNT1, BPNT2, BPTF, BRAF,
BRCA1, BRCA2, BRD1, BRD10, BRD3OS, BRD8, BRD9, BRDT, BRF1, BRF2, BRK1, BRMS1, BROX, BRPF3, BRSK1, BRWD1, BSCL2, BSDC1, BSG, BTBD10, BTBD19, BTBD3, BTD, BTF3, BTF3L4,
BTG1, BTG2, BTG3, BTN3A2, BTRC, BUB1B, BUB3, BUD13, BYSL, BZW1, C10orf143, C11orf24, C11orf68, C11orf71, C11orf98, C12orf43, C12orf57, C12orf76, C14orf119, C14orf39, C14orf93, C15orf61, C15orf62, C16orf54, C16orf95,
C17orf100, C17orf75, C18orf21, C18orf32, C19orf12, C19orf38, C19orf48P, C19orf53, C19orf81, C1D, C1GALT1, C1orf122, C1orf50, C1orf74, C1QL4, C1QTNF6, C2, C21orf91, C22orf23, C22orf39, C22orf46P, C2CD5, C2orf15, C2orf42, C2orf69,
C2orf76, C2orf92, C3orf38, C4orf33, C4orf46, C5orf15, C5orf22, C5orf34, C5orf47, C6orf62, C6orf89, C7orf25, C8G, C8orf33, C8orf44, C9orf40, C9orf43, C9orf72, C9orf78, CA11, CA13, CAB39, CACFD1, CACHD1, CACNA1A,
CACNA1H, CACNA2D2, CACNA2D4, CACNB3, CACUL1, CACYBP, CAD, CADM1, CALCOCO2, CALM1, CALM2, CALM3, CALR, CALU, CALY, CAMK1D, CAMK2D, CAMK2N1, CAMK4, CAMLG, CAMSAP2, CAND1, CANT1, CANX, CAP1,
CAPG, CAPN7, CAPNS1, CAPRIN1, CAPRIN2, CAPS2, CAPZA1, CAPZB, CARD8, CARHSP1, CARINH, CARM1, CARNMT1, CARS1, CARS2, CASC3, CASP10, CASP2, CASP3, CASP6, CASP7, CASP8, CASP9, CASTOR1, CAT,
CATSPERD, CATSPERG, CBFB, CBLN3, CBR4, CBX1, CBX3, CBX5, CBX8, CC2D1B, CCAR2, CCDC102B, CCDC107, CCDC116, CCDC12, CCDC127, CCDC13, CCDC134, CCDC137, CCDC138, CCDC14, CCDC146, CCDC149, CCDC150, CCDC152,
CCDC159, CCDC163, CCDC171, CCDC174, CCDC18, CCDC181, CCDC186, CCDC22, CCDC25, CCDC28B, CCDC30, CCDC38, CCDC40, CCDC42, CCDC47, CCDC51, CCDC57, CCDC61, CCDC66, CCDC69, CCDC71, CCDC74A, CCDC77, CCDC82, CCDC83,
CCDC86, CCDC87, CCDC88A, CCDC88B, CCDC88C, CCDC90B, CCDC91, CCDC92, CCDC93, CCDC97, CCHCR1, CCL3L1, CCM2, CCNA2, CCNB1, CCNB1IP1, CCNB2, CCNC, CCNE2, CCNF, CCNG1, CCNG2, CCNH, CCNI, CCNJ,
CCNJL, CCNK, CCNT2, CCNYL1, CCP110, CCS, CCT2, CCT3, CCT7, CCT8, CCZ1, CCZ1B, CD164, CD1E, CD2, CD226, CD244, CD248, CD27, CD28, CD2AP, CD2BP2, CD46, CD53, CD58,
CD59, CD6, CD63, CD70, CD72, CD80, CD84, CD99, CDAN1, CDC14A, CDC16, CDC20, CDC23, CDC25A, CDC25B, CDC25C, CDC37, CDC40, CDC42, CDC42BPA, CDC42SE1, CDC42SE2, CDC50A, CDC7, CDC73,
CDCA2, CDCA3, CDCA4, CDCA5, CDCA7L, CDH24, CDIPT, CDK10, CDK11A, CDK11B, CDK12, CDK13, CDK17, CDK18, CDK19, CDK2AP2, CDK4, CDK5, CDK5R1, CDK5RAP1, CDK5RAP2, CDK6, CDK9, CDKAL1, CDKL1,
CDKL3, CDKN2C, CDON, CDPF1, CDR2, CDT1, CDV3, CEBPA, CEBPZ, CELF1, CELF2, CEMP1, CENATAC, CENPA, CENPB, CENPH, CENPL, CENPM, CENPN, CENPP, CENPQ, CENPS, CENPS-CORT, CENPU, CENPW,
CEP112, CEP120, CEP135, CEP170, CEP19, CEP192, CEP250, CEP350, CEP41, CEP44, CEP55, CEP57, CEP57L1, CEP70, CEP76, CEP78, CEP85, CEP85L, CEP97, CEPT1, CERK, CERS2, CERS6, CERT1, CES3,
CES5A, CFAP119, CFAP20DC, CFAP210, CFAP251, CFAP298, CFAP298-TCP10L, CFAP36, CFAP410, CFAP418, CFAP57, CFAP58, CFAP65, CFDP1, CFLAR, CGB7, CGGBP1, CHAC1, CHAF1A, CHCHD2, CHD1L, CHD2, CHD3, CHD4, CHD8,
CHD9, CHEK1, CHEK2, CHI3L2, CHIC2, CHIT1, CHKA, CHKB, CHKB-CPT1B, CHM, CHMP1B, CHMP2A, CHMP2B, CHMP3, CHMP4A, CHMP6, CHPF, CHPF2, CHRAC1, CHRNA3, CHRNE, CHST10, CHST12, CHURC1, CHURC1-FNTB,
CIAO2A, CIAO3, CIB1, CIDEB, CILK1, CIMIP5, CIPC, CIRBP, CIRSR, CISD1, CISD2, CISD3, CITED2, CITED4, CKAP2, CKAP2L, CKAP5, CKLF, CKLF-CMTM1, CKS1B, CLASP1, CLCN3, CLCN5, CLCN6, CLCN7,
CLDN1, CLDN16, CLDN7, CLEC16A, CLGN, CLHC1, CLINT1, CLIP2, CLK2, CLK3, CLN3, CLN5, CLN6, CLNS1A, CLOCK, CLP1, CLPB, CLPP, CLPTM1, CLPTM1L, CLPX, CLSPN, CLTA, CLTB, CLTC,
CLYBL, CMAS, CMC1, CMC2, CMPK2, CMSS1, CMTM3, CMTR1, CMTR2, CNBD2, CNBP, CNEP1R1, CNGA4, CNIH1, CNIH3, CNIH4, CNKSR3, CNN2, CNNM2, CNNM3, CNOT1, CNOT12, CNOT2, CNOT4, CNOT6,
CNOT6L, CNOT7, CNOT8, CNOT9, CNP, CNPPD1, CNPY3, CNPY4, CNR2, CNST, CNTN2, CNTN3, COA4, COA5, COA8, COASY, COG1, COG2, COG8, COIL, COL16A1, COL1A1, COL9A2, COLGALT1, COMMD1,
COMMD2, COMMD3, COMMD3-BMI1, COMMD6, COMMD8, COMT, COP1, COPA, COPG2, COPS2, COPS3, COPS4, COPS5, COPS6, COPS7B, COPS9, COPZ1, COQ10B, COQ2, COQ3, COQ4, COQ5, COQ6, COQ8A, COQ8B,
CORO1A, CORO1B, CORO7, COTL1, COX10, COX11, COX14, COX15, COX16, COX19, COX20, COX4I1, COX5A, COX6A1, COX6B1, COX6C, COX7A2, COX7B, COX7C, COX8A, COXFA4L3, CPEB2, CPEB4, CPNE1, CPNE2,
CPNE7, CPOX, CPS1, CPSF1, CPSF2, CPSF3, CPSF6, CPTP, CPVL, CRADD, CRAT, CRBN, CREB3, CREB3L1, CREB3L4, CREBBP, CREBRF, CREBZF, CRELD1, CRIPAK, CRKL, CRLF3, CRLS1, CROT, CRTAM,
CRTAP, CRTC1, CRTC2, CRTC3, CRYGS, CRYL1, CRYZ, CRYZL1, CSDE1, CSE1L, CSK, CSKMT, CSMD3, CSNK1A1, CSNK1D, CSNK1G1, CSNK1G2, CSNK1G3, CSNK2B, CSPP1, CSRP1, CST7, CSTB, CSTF1, CSTF2T,
CSTPP1, CT62, CTBS, CTC1, CTDP1, CTDSP1, CTDSP2, CTDSPL2, CTH, CTNNA1, CTNNA3, CTNNB1, CTPS1, CTR9, CTSA, CTSB, CTSC, CTSD, CTSW, CTU2, CUEDC1, CUEDC2, CUL1, CUL2, CUL3,
CUL4A, CUL7, CUL9, CUTC, CUX1, CWC15, CWC27, CWF19L1, CXCR4, CXXC1, CYB561A3, CYB561D2, CYB5B, CYB5D1, CYB5R3, CYBA, CYBC1, CYBRD1, CYC1, CYCS, CYFIP2, CYP2E1, CYP2R1, CYP4V2, CYRIB,
CYSRT1, CYSTM1, CYTH2, CYTH3, CYTH4, CZIB, D2HGDH, DAB1, DAD1, DAG1, DAGLA, DALRD3, DAP, DAP3, DAPK3, DAZAP1, DAZAP2, DBF4, DBF4B, DBI, DBN1, DBNDD1, DBNDD2, DCAF1, DCAF12,
DCAF13, DCAF17, DCAF4, DCAF5, DCAF6, DCAF7, DCAF8, DCAKD, DCBLD2, DCK, DCLK3, DCLRE1A, DCLRE1B, DCLRE1C, DCP1A, DCP1B, DCP2, DCPH1, DCPS, DCTD, DCTN1, DCTN3, DCTPP1, DCUN1D1, DCXR,
DDAH2, DDB1, DDB2, DDHD1, DDI2, DDIAS, DDIT4, DDX1, DDX17, DDX18, DDX19A, DDX21, DDX23, DDX25, DDX27, DDX39A, DDX39B, DDX3X, DDX4, DDX41, DDX42, DDX47, DDX49, DDX51, DDX54,
DDX55, DDX59, DDX6, DECR1, DECR2, DEDD2, DEF8, DEGS1, DEK, DENND4B, DEPDC1B, DEPDC4, DEPDC5, DERA, DERL2, DESI1, DESI2, DET1, DEXI, DGAT1, DGCR6L, DGCR8, DGKA, DGKH, DGKQ,
DGKZ, DGLUCY, DHFR, DHFR2, DHODH, DHRS1, DHRS11, DHRS13, DHRS3, DHRS4, DHRS7, DHRS7B, DHTKD1, DHX15, DHX29, DHX30, DHX33, DHX36, DHX37, DHX40, DHX8, DIABLO, DIAPH1, DICER1, DIMT1,
DIP2A, DIP2B, DIPK1A, DIS3L, DIS3L2, DISC1, DISP3, DKFZp434P228, DLAT, DLEU1, DLG4, DLG5, DLGAP4, DLL1, DLX2, DMAC2, DMAC2L, DMAP1, DMC1, DMGDH, DMTF1, DMWD, DNA2, DNAAF10, DNAAF11,
DNAAF2, DNAAF3, DNAAF5, DNAAF9, DNAH10, DNAH14, DNAH17, DNAH7, DNAI1, DNAI3, DNAI4, DNAI7, DNAJA1, DNAJA3, DNAJB1, DNAJB11, DNAJB13, DNAJB4, DNAJB9, DNAJC10, DNAJC11, DNAJC14, DNAJC16, DNAJC17, DNAJC18,
DNAJC2, DNAJC24, DNAJC25, DNAJC25-GNG10, DNAJC27, DNAJC3, DNAJC6, DNAJC7, DNAJC8, DNAL1, DNASE1, DNASE2, DNLZ, DNMBP, DNMT1, DNTTIP1, DOC2A, DOCK10, DOCK2, DOHH, DOK1, DOK2, DPCD, DPEP1, DPEP2,
DPF2, DPH1, DPH5, DPH7, DPM1, DPM2, DPM3, DPP3, DPP4, DPP8, DPP9, DPY19L4, DPYSL2, DPYSL3, DR1, DRAM2, DRAP1, DRC12, DRC4, DRG1, DRG2, DROSHA, DSN1, DST, DSTYK,
DTL, DTWD1, DTWD2, DTX1, DTX3L, DTYMK, DUS1L, DUS2, DUS3L, DUSP1, DUSP10, DUSP14, DUSP16, DUSP2, DUSP22, DUSP4, DUSP6, DUT, DVL2, DYNC1I2, DYNC1LI1, DYNC2I1, DYNLL1, DYNLRB2, DYNLT2,
DYNLT2B, DYRK1A, DYRK2, DYRK3, DYRK4, DZANK1, E2F1, E2F3, E2F5, E2F7, E2F8, E4F1, EAF1, EAF2, EBAG9, EBF1, EBNA1BP2, EBPL, ECD, ECE1, ECE2, ECH1, ECHDC1, ECSIT, ECT2,
EDC3, EDC4, EDEM1, EDRF1, EEA1, EEF1A1, EEF1AKMT1, EEF1AKMT2, EEF1AKMT3, EEF1AKMT4, EEF1AKMT4-ECE2, EEF1B2, EEF1D, EEF1E1, EEF1E1-BLOC1S5, EEF1G, EEFSEC, EEIG1, EEIG2, EFCAB13, EFCAB14, EFCAB6, EFCAB7, EFEMP1, EFEMP2,
EFHC1, EFHD1, EFHD2, EFL1, EFNA3, EGLN2, EGR1, EGR3, EGR4, EHBP1L1, EHD1, EHMT1, EHMT2, EI24, EID1, EIF1AD, EIF2A, EIF2AK1, EIF2AK3, EIF2B1, EIF2B3, EIF2B4, EIF2B5, EIF2D, EIF2S1,
EIF3A, EIF3B, EIF3E, EIF3F, EIF3G, EIF3H, EIF3I, EIF3J, EIF3K, EIF3M, EIF4A1, EIF4A2, EIF4E, EIF4E2, EIF4E3, EIF4ENIF1, EIF4G2, EIF4G3, EIF5, EIF5A, EIF5B, EIF6, ELAC1, ELAC2, ELF1,
ELF2, ELF3, ELF4, ELK3, ELK4, ELL3, ELMO1, ELMO3, ELMOD2, ELN, ELOC, ELOF1, ELOVL1, ELOVL5, ELP2, ELP3, ELP4, EMC10, EMC3, EMC4, EMC7, EMC8, EMC9, EMD, EME1,
EME2, EML2, EML3, EML6, EMP3, ENAH, ENC1, ENDOG, ENDOV, ENKUR, ENO2, ENO3, ENOSF1, ENPP3, ENSA, ENTPD4, ENTPD6, ENTR1, ENTREP3, ENY2, EOMES, EP400, EPB41, EPB41L4B, EPC1,
EPC2, EPDR1, EPG5, EPHB1, EPHB2, EPHX1, EPHX2, EPM2A, EPM2AIP1, EPN1, EPRS1, EPS15, EPS15L1, EPS8, EPS8L1, ERAP1, ERAP2, ERBB2, ERBIN, ERC1, ERCC2, ERCC3, ERCC4, ERCC5, ERCC6L2,
ERF, ERG28, ERH, ERI1, ERICH6, ERLIN1, ERLIN2, ERMARD, ERMN, ERMP1, ERN1, ERO1B, ERP29, ERP44, ERV3-1, ERVK3-1, ESCO1, ESCO2, ESD, ESF1, ESR2, ESRRA, ESS2, ESYT1, ESYT2,
ETF1, ETFB, ETFBKMT, ETFDH, ETFRF1, ETHE1, ETS2, ETV3, ETV4, EVI5L, EVL, EWSR1, EXD2, EXO5, EXOC2, EXOC3, EXOC4, EXOC5, EXOC6B, EXOC7, EXOC8, EXOSC2, EXOSC3, EXOSC4, EXOSC7,
EXT1, EXTL2, EYA3, EZH1, EZR, F5, F8, FAAP20, FADS1, FADS2, FAF1, FAF2, FAHD1, FAHD2A, FAM110A, FAM114A2, FAM120B, FAM131A, FAM131C, FAM133B, FAM13B, FAM149B1, FAM156A, FAM161A, FAM161B,
FAM162A, FAM168A, FAM168B, FAM171A1, FAM171A2, FAM174A, FAM174C, FAM177A1, FAM177B, FAM193A, FAM204A, FAM20B, FAM216A, FAM217B, FAM219A, FAM220A, FAM222A, FAM222B, FAM227B, FAM228B, FAM241B, FAM24B, FAM3A, FAM53A, FAM53B,
FAM53C, FAM76B, FAM78A, FAM78B, FAM8A1, FAM91A1, FAN1, FANCC, FANCD2, FANCE, FANCG, FANCL, FANCM, FARP2, FARSA, FARSB, FAS, FASN, FASTK, FASTKD3, FASTKD5, FAT1, FAU, FBF1, FBH1,
FBL, FBXL13, FBXL14, FBXL17, FBXL18, FBXL19, FBXL2, FBXL20, FBXL3, FBXL4, FBXL5, FBXL6, FBXL8, FBXL9P, FBXO11, FBXO15, FBXO21, FBXO22, FBXO24, FBXO25, FBXO28, FBXO30, FBXO33, FBXO34, FBXO4,
FBXO41, FBXO45, FBXO46, FBXO48, FBXO5, FBXO6, FBXO7, FBXO8, FBXO9, FBXW11, FBXW2, FBXW5, FBXW7, FBXW8, FBXW9, FCF1, FCGRT, FCMR, FDFT1, FDX2, FEM1B, FEN1, FER, FERMT3, FERRY3,
FGD6, FGF22, FGF7, FGF9, FGFR1, FGFR1OP2, FH, FHIP1B, FHOD1, FIG4, FIP1L1, FIRRM, FIS1, FITM2, FIZ1, FKBP14, FKBP15, FKBP1A, FKBP2, FKBP3, FKBP7, FKRP, FKTN, FLAD1, FLI1,
FLNA, FLOT2, FLRT3, FLT1, FLT3LG, FLVCR1, FMC1, FMNL3, FMO5, FNBP1L, FNBP4, FNDC1, FNDC11, FNDC3A, FNDC3B, FNDC5, FNIP1, FNIP2, FNTA, FNTB, FOS, FOSB, FOSL2, FOXD3, FOXJ1,
FOXJ3, FOXK2, FOXM1, FOXN3, FOXO3, FOXP1, FOXRED2, FPGS, FRA10AC1, FRAT1, FRAT2, FRG1, FRMD6, FRRS1, FRS2, FRS3, FSAF1, FSD1L, FSIP1, FSTL3, FTCD, FTCDNL1, FTL, FTO, FTSJ3,
FUBP1, FUBP3, FUNDC2, FUOM, FUT4, FUT8, FUZ, FXR1, FXR2, FXYD2, FYCO1, FYN, FYRD1, FYTTD1, FZD1, FZD6, FZR1, G3BP1, G3BP2, G6PC3, G6PD, GAA, GABARAP, GABARAPL1, GABARAPL2,
GABBR1, GABPA, GABPB1, GABRB3, GADD45A, GADD45B, GALE, GALK2, GALNS, GALNT1, GALNT10, GALNT12, GALNT3, GALNT4, GALNT6, GALNT7, GALT, GANC, GAPDH, GARIN5A, GARNL3, GARS1, GART, GAS7, GATAD2A,
GATAD2B, GATB, GBP1, GCA, GCC1, GCC2, GCLC, GCLM, GCNT1, GDAP1, GDE1, GDF11, GDF5, GDF9, GDPD1, GEMIN2, GEMIN5, GEMIN6, GEMIN7, GET1, GET3, GET4, GFI1, GFM1, GFM2,
GFOD1, GFOD2, GFPT1, GFRA1, GGCX, GGPS1, GGT7, GHDC, GID8, GIGYF2, GIMAP1, GIMAP1-GIMAP5, GIMAP2, GIMAP5, GIMAP6, GIMAP7, GIN1, GINS3, GINS4, GIPC1, GIPC2, GIT2, GJC1, GK5, GLB1,
GLCCI1, GLCE, GLDC, GLE1, GLG1, GLI1, GLI4, GLIPR1L1, GLIPR2, GLMN, GLMP, GLOD4, GLRA1, GLRA3, GLRX, GLRX5, GLS, GLT8D1, GLUD1, GLUL, GLYR1, GM2A, GMCL1, GMDS, GMEB2,
GMFB, GMNN, GMPPA, GMPR2, GNAI2, GNAI3, GNAS, GNAT1, GNAT2, GNAZ, GNB1L, GNB2, GNB5, GNG2, GNG5, GNL2, GNL3, GNPAT, GNPDA2, GNPNAT1, GNPTG, GOLGA1, GOLGA2, GOLGA3, GOLPH3,
GOPC, GORASP2, GOSR2, GPAA1, GPALPP1, GPAM, GPATCH2L, GPATCH4, GPBP1L1, GPHN, GPHRA, GPI, GPN3, GPR107, GPR108, GPR137, GPR158, GPR160, GPR171, GPR176, GPR18, GPR21, GPR3, GPR63, GPR68,
GPS2, GPSM2, GPSM3, GPX8, GRAMD1A, GRAMD1B, GRAMD1C, GRAMD4, GRAP2, GRB2, GRID1, GRIK4, GRINA, GRK4, GRK6, GRM8, GRN, GRPEL1, GRPEL2, GRSF1, GSAP, GSDMB, GSK3A, GSK3B, GSPT1,
GSPT2, GSTA4, GSTCD, GSTK1, GSTM4, GSTO1, GSTP1, GSTZ1, GTF2B, GTF2E1, GTF2E2, GTF2F2, GTF2H1, GTF2H2C, GTF2H3, GTF2H4, GTF2I, GTF3A, GTF3C2, GTF3C3, GTF3C5, GTF3C6, GTPBP1, GTPBP10, GTPBP2,
GTPBP3, GTPBP4, GTPBP8, GTSE1, GUCA2A, GUCD1, GUCY1A1, GVQW3, GXYLT1, GYS1, GZMA, H1-10, H2AC11, H2AC12, H2AC18, H2AC25, H2AC4, H2AC6, H2AX, H2AZ1, H2AZ2, H2BC12, H2BC13, H2BC14, H2BC15,
H2BC18, H2BC4, H3-3A, H4C1, H6PD, HACD2, HACL1, HADHA, HADHB, HAGH, HAPSTR1, HAUS1, HAUS2, HAUS4, HAUS5, HAUS6, HAUS8, HAVCR2, HAX1, HBS1L, HCCS, HCFC1, HCN3, HCRTR1, HDAC11,
HDAC2, HDAC3, HDAC4, HDAC5, HDAC7, HDAC8, HDAC9, HDDC3, HDGF, HDHD2, HDIP1, HDLBP, HEATR1, HEATR3, HECA, HECTD1, HECTD2, HECTD3, HEG1, HELB, HELLS, HELQ, HELZ, HEMK1, HENMT1,
HERC5, HERPUD1, HERPUD2, HES1, HES4, HESX1, HEXB, HEXD, HEXIM1, HEXIM2, HGH1, HHAT, HHIP, HIBCH, HID1, HIF1A, HIF1AN, HIGD1A, HIKESHI, HILPDA, HINFP, HINT1, HIPK2, HIPK3, HIRA,
HIRIP3, HIVEP1, HJV, HK1, HLA-A, HLCS, HLF, HM13, HMBOX1, HMBS, HMCES, HMG20A, HMGA1, HMGB1, HMGB2, HMGCL, HMGCR, HMGCS1, HMGN1, HMGN4, HMGXB3, HMGXB4, HMOX2, HMX2, HMX3,
HNRNPA0, HNRNPA1, HNRNPA2B1, HNRNPA3, HNRNPAB, HNRNPD, HNRNPDL, HNRNPH1, HNRNPH3, HNRNPK, HNRNPL, HNRNPM, HNRNPU, HNRNPUL1, HOMER2, HOOK2, HOXA6, HOXC10, HOXC5, HP1BP3, HPGD, HPS1, HPS3, HPS4, HPS5,
HPSE, HRAS, HSCB, HSD11B1, HSD11B1L, HSD17B12, HSD17B14, HSD17B6, HSD3B7, HSDL2, HSF1, HSF2BP, HSP90AA1, HSP90B1, HSPA1A, HSPA1B, HSPA2, HSPA4, HSPA5, HSPA8, HSPA9, HSPB1, HSPB6, HSPB9, HSPBP1,
HSPD1, HSPE1, HSPE1-MOB4, HSPH1, HTATSF1, HTR1A, HTR1F, HTR2B, HTR5A, HTRA2, HTT, HUS1, HVCN1, HYAL2, HYAL3, HYCC2, HYI, IARS1, IARS2, IBA57, IBTK, ICAM2, ICAM4, ICE1, ICE2,
ID1, ID3, IDH1, IDI1, IDUA, IER3, IER5, IFI16, IFI27L1, IFIH1, IFIT2, IFNAR1, IFNGR1, IFNGR2, IFRD1, IFT122, IFT38, IFT46, IFT52, IFT56, IFT57, IFT70A, IGDCC4, IGF1R, IGF2R,
IGFBP2, IGFBP3, IGFLR1, IGHMBP2, IGLV6-57, IGSF22, IKZF2, IKZF3, IKZF5, IL10RB, IL17D, IL17RA, IL1RAP, IL21R, IL23A, IL32, IL34, IL4I1, IL5RA, IL6ST, IL7R, IL9R, ILF2, ILF3, ILKAP,
ILRUN, IMMT, IMP3, IMP4, IMPA1, IMPA2, IMPDH2, INAFM1, INCA1, ING1, ING2, ING3, ING5, INIP, INKA1, INKA2, INO80, INO80B, INO80B-WBP1, INO80D, INO80E, INPP5A, INPP5B, INPP5D, INSIG1,
INTS1, INTS11, INTS12, INTS13, INTS14, INTS15, INTS3, INTS4, INTS5, INTS6, INTS7, INTS8, INTS9, INVS, IP6K2, IPO11, IPO4, IPO5, IPO7, IPO8, IPO9, IQCB1, IQCE, IQCH, IQCK,
IQGAP1, IQGAP2, IQSEC1, IRAG2, IRAK1BP1, IRAK4, IREB2, IRF1, IRF2, IRF2BP2, IRF3, IRF9, IRS2, IRX5, ISG15, ISL2, ISLR2, ISM1, ISOC1, IST1, ISY1, ITGA10, ITGA3, ITGA5, ITGA6,
ITGAL, ITGAV, ITGB1, ITGB1BP1, ITGB2, ITGB3BP, ITGB5, ITK, ITLN2, ITM2C, ITPK1, ITPKB, ITPR1, ITPRID2, ITPRIP, ITSN1, ITSN2, IVNS1ABP, IWS1, IZUMO4, JADE1, JADE2, JAK1, JAK3, JAKMIP1,
JAM3, JAML, JKAMP, JMJD1C, JMJD4, JMJD6, JMJD7, JMY, JOSD1, JOSD2, JPT1, JPT2, JRK, JRKL, JSRP1, JTB, JUND, KALRN, KANK1, KANSL1, KANSL1L, KANSL2, KANSL3, KARS1, KAT14,
KAT2A, KAT2B, KAT5, KAT6B, KATNA1, KATNAL1, KATNAL2, KATNBL1, KAZALD1, KBTBD11, KBTBD2, KBTBD3, KBTBD4, KBTBD6, KBTBD8, KCMF1, KCNA2, KCNAB2, KCNB1, KCNH1, KCNH3, KCNH6, KCNIP3, KCNJ10, KCNJ11,
KCNJ4, KCNJ5-AS1, KCNK5, KCNN2, KCNN4, KCNQ2, KCNQ4, KCNT1, KCTD1, KCTD10, KCTD14, KCTD15, KCTD16, KCTD18, KCTD19, KCTD2, KCTD20, KCTD3, KCTD5, KCTD7, KCTD9, KDELR2, KDM1B, KDM2A, KDM2B,
KDM3A, KDM3B, KDM4A, KDM4B, KDM4C, KDM4D, KDM5A, KDM5B, KDM8, KDSR, KEAP1, KHDRBS1, KHNYN, KHSRP, KIAA0040, KIAA0232, KIAA0319, KIAA0586, KIAA0753, KIAA0825, KIAA1143, KIAA1328, KIAA1586, KIAA1958, KIDINS220,
KIF11, KIF14, KIF15, KIF1C, KIF20A, KIF23, KIF26A, KIF27, KIF2A, KIF2C, KIF3A, KIF3B, KIF3C, KIF5B, KIFC1, KIFC2, KIN, KIRREL2, KIRREL3, KIZ, KLC1, KLC2, KLC4, KLF6, KLF7,
KLHDC2, KLHDC3, KLHDC4, KLHDC9, KLHL11, KLHL20, KLHL21, KLHL22, KLHL23, KLHL27, KLHL28, KLHL3, KLHL6, KLHL7, KLLN, KLRG1, KMO, KMT2A, KMT2C, KMT2D, KMT2E, KMT5A, KMT5B, KNL1, KNOP1,
KNSTRN, KNTC1, KPNA2, KPNA3, KPNA4, KPNA5, KPTN, KRABD2, KRABD3, KRIT1, KRR1, KRTDAP, KSR2, KTN1, KXD1, KYAT1, L2HGDH, L3HYPDH, L3MBTL2, L3MBTL3, LACTB, LAIR1, LAMP1, LAMP2, LAMTOR1,
LAMTOR2, LANCL1, LANCL2, LAP3, LAPTM4B, LAPTM5, LARP1B, LARP4B, LARP7, LARS2, LAS1L, LASP1, LATS1, LAX1, LBHD1, LCK, LCN12, LCOR, LCP2, LDAH, LDB1, LDHA, LDHB, LEF1, LEFTY1,
LEMD3, LENG1, LETM1, LETM2, LETMD1, LGALS2, LGALS9C, LHB, LHFPL5, LHPP, LIG1, LIG3, LIG4, LIME1, LIMK1, LIMS1, LIN37, LIN52, LIN54, LIN7C, LINC03040, LINS1, LIPA, LIPT1, LIPT2,
LMAN2, LMBR1, LMBR1L, LMBRD1, LMF2, LMNB1, LMO1, LMTK3, LNP1, LNPEP, LNPK, LONP1, LONP2, LOXL3, LPAR5, LPCAT3, LPGAT1, LPXN, LRCH3, LRFN4, LRIG1, LRP12, LRP3, LRP4, LRP8,
LRPAP1, LRR1, LRRC1, LRRC14, LRRC23, LRRC24, LRRC27, LRRC28, LRRC36, LRRC37A3, LRRC37B, LRRC40, LRRC41, LRRC46, LRRC47, LRRC57, LRRC58, LRRC59, LRRC61, LRRC8A, LRRC8D, LRRCC1, LRRIQ1, LRSAM1, LRWD1,
LSG1, LSM10, LSM11, LSM14A, LSM2, LSM4, LSM5, LSM6, LSM7, LSS, LTA4H, LTB4R2, LTBP2, LTBP3, LTBP4, LTN1, LTV1, LUC7L, LUC7L2, LUC7L3, LY9, LYAR, LYPLAL1, LYRM7, LYSET,
LYSMD1, LYSMD2, LZIC, LZTFL1, LZTS1, LZTS3, MACF1, MACO1, MACROH2A1, MAD2L1, MADD, MAEA, MAF1, MAFA, MAGOH, MAGOHB, MAIP1, MAK, MALSU1, MAML1, MAMSTR, MAN2A1, MAN2A2, MAN2C1, MANBA,
MANBAL, MANEA, MANF, MAP1A, MAP1S, MAP2K2, MAP2K5, MAP2K7, MAP3K11, MAP3K12, MAP3K14, MAP3K2, MAP3K3, MAP3K5, MAP3K6, MAP4K1, MAP4K2, MAP4K4, MAP7D1, MAPDA, MAPK1, MAPK14, MAPK3, MAPK6, MAPK8IP3,
MAPKAP1, MAPKAPK2, MAPKAPK3, MAPKAPK5, MAPKBP1, MARCHF2, MARCHF7, MARCHF8, MARK3, MARK4, MARS2, MAST2, MAST4, MASTL, MAT2A, MAT2B, MATCAP2, MATR3, MAU2, MAX, MAZ, MB, MBD3, MBD4, MBD5,
MBD6, MBNL2, MBTD1, MBTPS2, MCAT, MCCC1, MCEE, MCF2L, MCF2L2, MCIDAS, MCL1, MCM2, MCM3, MCM3AP, MCM4, MCM5, MCM8, MCM9, MCMBP, MCOLN1, MCPH1, MCRIP2, MCU, MCUR1, MDC1,
MDM2, MDN1, MDP1, ME2, MEA1, MEAF6, MEAK7, MECR, MED11, MED12L, MED13, MED13L, MED14, MED15, MED16, MED17, MED18, MED20, MED21, MED22, MED23, MED24, MED25, MED26, MED29,
MED31, MED4, MED6, MED7, MED8, MED9, MEF2B, MEIS2, MELTF, MEPCE, MESD, METAP2, METRN, METTL1, METTL13, METTL14, METTL15, METTL16, METTL17, METTL18, METTL21A, METTL22, METTL23, METTL26, METTL2A,
METTL3, METTL4, METTL5, METTL6, METTL8, METTL9, MEX3B, MEX3C, MFAP1, MFAP3, MFAP3L, MFGE8, MFNG, MFSD11, MFSD2A, MFSD6, MFSD8, MGAT1, MGAT2, MGAT4A, MGAT5, MGAT5B, MGLL, MGMT, MGST3,
MIA3, MIB1, MIB2, MICAL2, MICB, MICOS13, MICU2, MIDEAS, MIDN, MIER1, MIF, MIGA1, MINDY1, MINDY2, MIPEP, MIS12, MIS18A, MISO1, MITD1, MIX23, MKI67, MKLN1, MKNK2, MKRN1, MKRN2,
MKRN3, MKS1, MLEC, MLF2, MLH1, MLLT1, MLLT10, MLLT3, MLX, MLXIPL, MMACHC, MMRN1, MMS19, MMS22L, MMUT, MNAT1, MND1, MNMIP1, MNT, MOAP1, MOB1A, MOB1B, MOB3A, MOB3B, MOB3C,
MOB4, MOCS2, MOCS3, MOGS, MON2, MORC2, MORC3, MORF4L1, MORF4L2, MOSMO, MPC2, MPDU1, MPG, MPHOSPH10, MPHOSPH9, MPI, MPLKIP, MPND, MPRIP, MPST, MRE11, MRFAP1, MRGBP, MRM3, MRO,
MROH6, MRPL1, MRPL10, MRPL13, MRPL15, MRPL16, MRPL17, MRPL18, MRPL19, MRPL20, MRPL21, MRPL24, MRPL27, MRPL3, MRPL30, MRPL33, MRPL34, MRPL35, MRPL36, MRPL39, MRPL40, MRPL42, MRPL43, MRPL44, MRPL46,
MRPL47, MRPL48, MRPL49, MRPL50, MRPL51, MRPL52, MRPL53, MRPL54, MRPL58, MRPL9, MRPS11, MRPS14, MRPS15, MRPS16, MRPS17, MRPS18B, MRPS18C, MRPS2, MRPS21, MRPS25, MRPS28, MRPS31, MRPS34, MRPS5, MRPS9,
MRTFA, MSANTD2, MSH3, MSL2, MSL3, MSMO1, MSMP, MSRB1, MST1, MSTO1, MTA2, MTBP, MTCH1, MTCH2, MTDH, MTERF1, MTERF3, MTERF4, MTF1, MTF2, MTFP1, MTFR1, MTFR1L, MTFR2, MTG2,
MTHFD1L, MTHFD2, MTHFD2L, MTHFR, MTHFS, MTHFSD, MTIF2, MTLN, MTM1, MTMR14, MTMR4, MTMR9, MTNAP1, MTOR, MTPAP, MTR, MTREX, MTRF1, MTRFR, MTRR, MTSS1, MTSS2, MUC1, MVD, MVK
